Organism: Canis lupus familiaris
Source: Gene Ontology annotations
Aspect: molecular function
Evidence codes: IBA biological aspect of ancestor; IEA electronic annotation

Genes annotated directly (4):
- A0A8I3P4D6: enables, IBA
- NINJ1 (ninjurin 1): enables, IBA
- MROH1 (maestro heat like repeat family member 1): enables, IEA
- LTF (lactotransferrin): enables, IEA

GO term: membrane destabilizing activity
Binding to a membrane and increasing its permeability. This may lead to cell membrane lysis and cell content release.
Identifier: GO:0140912
Parent terms: is a molecular_function
